Organism: Mus musculus
Source: miEAA, NPInter mature

microRNAs (30):
- mmu-miR-128-3p
- mmu-miR-101b-3p
- mmu-miR-30a-3p
- mmu-miR-1961
- mmu-miR-542-3p
- mmu-miR-1839-3p
- mmu-miR-875-3p
- mmu-miR-196b-5p
- mmu-miR-694
- mmu-miR-203-3p
- mmu-miR-669o-5p
- mmu-miR-200a-3p
- mmu-miR-144-3p
- mmu-miR-138-5p
- mmu-miR-93-3p
- mmu-miR-16-1-3p
- mmu-miR-370-3p
- mmu-miR-1198-5p
- mmu-miR-683
- mmu-miR-139-3p
- mmu-miR-98-5p
- mmu-miR-30e-3p
- mmu-miR-10a-3p
- mmu-miR-202-3p
- mmu-miR-200c-3p
- mmu-miR-196a-5p
- mmu-miR-592-5p
- mmu-miR-327
- mmu-miR-141-3p
- mmu-miR-101a-3p

microRNA set: Mapk6
